Organism: Mus musculus
Source: MSigDB 2026.2.Mm, GO biological process

Members (40):
- Atm (ataxia telangiectasia mutated)
- Calhm2 (calcium homeostasis modulator family member 2)
- Ccl5 (C-C motif chemokine ligand 5)
- Ccr1 (C-C motif chemokine receptor 1)
- Ccr1l1 (C-C motif chemokine receptor 1 like 1)
- Cd200 (CD200 molecule)
- Cd200l1 (CD200 molecule like 1)
- Cd200r1 (CD200 receptor 1)
- Cd200r2 (Cd200 receptor 2)
- Cd200r3 (CD200 receptor 3)
- Cd200r4 (CD200 receptor 4)
- Clec16a (C-type lectin domain family 16, member A)
- Csf1r (colony stimulating factor 1 receptor)
- Cst7 (cystatin F (leukocystatin))
- Ctsc (cathepsin C)
- Cx3cl1 (C-X3-C motif chemokine ligand 1)
- Dagla (diacylglycerol lipase, alpha)
- Grn (granulin)
- Hspa4 (heat shock protein family A (Hsp70) member 4)
- Ifnb1 (interferon beta 1, fibroblast)
- Igf1 (insulin-like growth factor 1)
- Kcnn4 (potassium intermediate/small conductance calcium-activated channel, subfamily N, member 4)
- Ldlr (low density lipoprotein receptor)
- Lrrk2 (leucine-rich repeat kinase 2)
- Mapk1 (mitogen-activated protein kinase 1)
- Mapk3 (mitogen-activated protein kinase 3)
- Mmp8 (matrix metallopeptidase 8)
- Nr1d1 (nuclear receptor subfamily 1, group D, member 1)
- Nupr1 (nuclear protein transcription regulator 1)
- Plcg2 (phospholipase C, gamma 2)
- Ptgs2 (prostaglandin-endoperoxide synthase 2)
- Sbno1 (strawberry notch 1)
- Sphk1 (sphingosine kinase 1)
- Stap1 (signal transducing adaptor family member 1)
- Syt11 (synaptotagmin XI)
- Tafa3 (TAFA chemokine like family member 3)
- Tnfrsf1b (tumor necrosis factor receptor superfamily, member 1b)
- Trem2 (triggering receptor expressed on myeloid cells 2)
- Ttbk1 (tau tubulin kinase 1)
- Ttc1 (tetratricopeptide repeat domain 1)

Set: GOBP_REGULATION_OF_NEUROINFLAMMATORY_RESPONSE
regulation of neuroinflammatory response
Exact source: GO:0150077
